phosphopantothenate--cysteine ligase activity
Drosophila melanogaster, Gene Ontology annotations

Catalysis of the reaction: CTP + (R)-4'-phosphopantothenate + L-cysteine = CMP + diphosphate + (R)-4'-phosphopantothenoyl-L-cysteine. Cysteine can be replaced by some of its derivatives.

Identifier: GO:0004632
Synonyms: phosphopantothenate-cysteine ligase activity; phosphopantothenoylcysteine synthetase activity
Parent terms: is a acid-amino acid ligase activity
Aspect: molecular function
Evidence codes: IBA biological aspect of ancestor; IDA direct assay; IEA electronic annotation; ISS sequence or structural similarity

Genes annotated directly (1):
- Ppcs (Phosphopantothenoylcysteine synthetase): enables, IDA PMID:34582681; IEA; ISS; IBA
